# protrusion at vulval region

Organism: Caenorhabditis elegans
Source: WormBase phenotype annotations

Large protrusion at the normal position of the vulva, as seen in C. elegans lin-12 null animals.

Genes whose perturbation gives this phenotype (4):
- pash-1 (DRBM domain-containing protein): (allele) WBPaper00024573
- osm-11 (Notch ligand osm-11): (allele) WBPaper00032102
- lin-12 (lin-12/Notch intracellular domain): (allele) WBPaper00001306
- sel-8 (Protein lag-3): (RNAi) WBPaper00004207

Identifier: WBPhenotype:0001096
Parent terms: is a vulva morphology variant
